microRNA set: AUCAUUC
Species: Rattus norvegicus
Database: miEAA, miRBase Seed family mature

microRNAs (1):
rno-miR-382-3p
